Organism: Homo sapiens
Source: miEAA, miRWalk GO mature

microRNAs (30):
hsa-let-7g-5p, hsa-miR-1-3p, hsa-miR-10a-5p, hsa-miR-10b-5p, hsa-miR-122-5p, hsa-miR-124-3p, hsa-miR-1245a, hsa-miR-125b-5p, hsa-miR-128-3p, hsa-miR-132-3p, hsa-miR-146a-5p, hsa-miR-148b-3p, hsa-miR-155-5p, hsa-miR-16-5p, hsa-miR-192-5p, hsa-miR-193b-3p, hsa-miR-215-5p, hsa-miR-217-5p, hsa-miR-24-3p, hsa-miR-25-3p, hsa-miR-26b-5p, hsa-miR-296-3p, hsa-miR-30a-5p, hsa-miR-320a-3p, hsa-miR-34a-5p,
hsa-miR-423-3p, hsa-miR-423-5p, hsa-miR-455-3p, hsa-miR-615-3p, hsa-miR-92a-3p

microRNA set: GO0033600 negative regulation of mammary gland epithelial cell proliferation
